Gene list: PMC4533790-13287 2015 123 MOESM4 ESM.xlsx-up And Down 2 0 FC 0 05 P-Unnamed 3
Species: Homo sapiens
Database: Enrichr library Rummagene signatures
Study: PMC4533790
Set type: gene sets mined from supplementary tables of open-access papers
Resource: https://rummagene.com/

Labelled up (303):
AARS1 ABCC3 ABL2 ACBD5 ACOX2 ADAP1 ADM ADRB2 AHCTF1 AHNAK2 AKAP1 ANKRD13C ANP32A ANP32CP AP1G1 ARHGEF10L ARL5B ARRDC4 ARSK ASCL2 ATF5 ATP10D ATP9A ATXN7L3B BBLN
BHLHE40 BROX BTG2 BTN2A1 BTN2A2 BTN2A3P BTNL9 C1QTNF6 CALD1 CAMSAP2 CAMTA1 CAPN2 CCN1 CCN2 CCT5 CD164 CDH1 CDKN1B CDKN2C CDYL2 CEACAM1 CEACAM5 CEACAM6 CEACAM7 CEBPA
CFL2 CHST11 CIZ1 CLN5 CMTM4 CMTR2 CNN3 CNOT10 CPT1C CPVL CRACD CRTAP CTH CXCR4 CYP2U1 DCAF11 DCPH1 DDX6 DGKQ DOCK6 DUSP16 DYNC1LI1 DYNLRB2 DYRK2 EAF2
EFEMP1 EFNA2 ELF1 ERAP1 EVI5 FAABTP FAM117B FAM174B FAM43A FANCA FANCF FBXL2 FERMT2 FJX1 FKBP14 FOXO3 FREM2 GAMT GID8 GIT2 GLDC GLRB GNAS GNB4 GNG11
GNPDA2 GOLT1A GPR180 GSDME GSTT2 GSTT2B H2AJ HENMT1 HGD HGSNAT HOOK3 HOPX HYCC1 HYLS1 IDH1 IFI27 IFI27L1 IFI27L2 IFIT1 IFIT1B IFIT2 IFT122 IGF1R IGFBP2 IL10RB
IL18 IL6ST ILDR1 IREB2 KCTD6 KIF16B KLHDC8B KLHL5 LFNG LGALS1 LHFPL6 LIN7A LIX1L LNX2 LPAR1 LRATD2 LRBA MAFB MAP3K8 MAP9 MAPKAPK3 MBTD1 MCCC2 MCOLN1 MCOLN3
MDFIC MED28 MIPEP MKNK1 MLLT6 MOK MRPS6 MSI2 MSRB3 MTMR4 MTPAP MX1 MX2 MXRA7 MYB MYO5B NCOA3 NEO1 NEXN NFATC3 NIPAL3 NIPSNAP1 NKX3-1 NRCAM OAT
ONECUT2 OPTN OSBPL3 PATZ1 PBK PDLIM2 PEA15 PEG10 PFDN4 PGAP1 PGM1 PIK3R1 PITPNC1 PKIB PLXND1 POF1B POLR1D PPDPF PPP1R18 PPP2R2C PRKAB1 PRMT6 PRR15L PSG1 PSG3
PSG4 PSG6 PSG7 PSG8 PSG9 PTPN14 PTPN21 PXDC1 PXK QKI RAB11FIP4 RAC2 RALGAPA2 RAP1GAP RASAL2 RBM47 RECK RET RGS10 RGS19 RHOU RNF145 RNF170 RNF213 RNF43
RNF6 RNFT1 ROBO1 RPP25 S100A3 SAMD4A SAMD8 SAMHD1 SAT2 SCARA3 SCARB2 SEMA5A SESN1 SF3B3 SFT2D3 SFXN1 SGCB SGCE SLC15A2 SLC25A15 SLC25A37 SLC27A2 SLC30A4 SLC37A1 SLC43A3
SLC45A4 SLC47A1 SLC47A2 SLC4A11 SLC5A3 SLFN11 SLFN13 SOAT1 SPART SRSF11 STRBP STX16 SULT2B1 TAP1 TIMP2 TLCD4 TLCD5 TMCC1 TMEM150C TNFAIP3 TOMM40L TPPP TPST2 TRAPPC9 TRIM6
TSKU TSPAN4 TST TTC33 TUBD1 TUSC3 TUT4 UBL3 UBLCP1 UGT2B10 UGT2B11 UGT2B15 UGT2B17 UGT2B28 UGT2B4 UGT2B7 UROD VAPB VCL WWTR1 YIPF5 ZFHX3 ZMYM2 ZMYND8 ZNF652
ZNF670 ZNF786 ZSWIM7
